# spinocerebellar ataxia 34

Organism: Rattus norvegicus
Source: Rat Genome Database disease ontology annotations
Evidence codes: ISO sequence orthology

An autosomal dominant cerebellar ataxia that is characterized by papulosquamous, ichthyosiform plaques at birth and progressive ataxia, dysarthria, nystagmus and hyporeflexia, has material basis in mutation in the ELOVL4 gene.

Genes annotated directly (1):
- Elovl4 (ELOVL fatty acid elongase 4): ISO from OMIM; ISO from ClinVar PMID:15930014

Identifier: DOID:0050981
Synonyms: erythrokeratodermia - ataxia; erythrokeratodermia with ataxia; Giroux Barbeau syndrome; spinocerebellar ataxia type 34
Parent terms: is a autosomal dominant cerebellar ataxia; is a Genetic Skin Diseases
